neuron recognition (GO:0008038)
Drosophila melanogaster, FlyEnrichr library GO Biological Process GeneRIF

Set type: genes linked to the term through PubMed papers that mention both

Genes (13):
- bdl (borderless)
- CG5961 (uncharacterized protein)
- Dscam2 (Down syndrome cell adhesion molecule 2)
- Dscam4 (Down syndrome cell adhesion molecule 4)
- fru (fruitless)
- Lar (Leukocyte-antigen-related-like)
- PGRP-LB (Peptidoglycan recognition protein LB)
- PGRP-LC (Peptidoglycan recognition protein LC)
- Ptp69D (Protein tyrosine phosphatase 69D)
- TBPH (TAR DNA-binding protein-43 homolog)
- mTor (mechanistic Target of rapamycin)
- Trf2 (TATA box binding protein-related factor 2)
- tutl (turtle)
